# MP_ABSENT_COCHLEAR_GANGLION

Organism: Mus musculus
Source: MSigDB 2026.2.Mm, Mammalian Phenotype Ontology

absence of the group of nerve cell bodies that conveys auditory sensation from the organ of Corti to the hindbrain and resides on the cochlear part of the vestibulocochlear nerve (eighth cranial nerve)

Members (5):
- Adgrv1 (adhesion G protein-coupled receptor V1)
- Slc26a4 (solute carrier family 26, member 4)
- Hoxa1 (homeobox A1)
- Gbx2 (gastrulation brain homeobox 2)
- Pax2 (paired box 2)

Exact source: MP:0003146
